Organism: Homo sapiens
Source: ChEA3 tissue library, circulatory
Content: genes co-expressed with the factor in samples of this tissue

Co-expressed genes (300):
HOXA11 AC009336.19 OPRL1 EPHB2 GPR162 KANK3 HOXB7 SHC2 SLC45A3 NINL FIGNL2 HOXD4 SIPA1 PRRG2 SHROOM2 B3GNT8 FAM43A CDH24 TAMALIN FAM171A2 TLE2 PURG GBGT1 LYL1 C1orf226
ARAP3 MTA1 DAB2IP CCNJL HOXA9 ABI3 EFNA4 WSCD1 TACSTD2 ZNF358 FRAT1 HOXA10 BCAR1 TRAF7 PLXND1 JUP PRKAR1B MAP3K11 TSPAN15 HSPA12B TDRD10 SDCBP2 TMEM25 COL18A1 ARVCF
SEMA6C RGL2 CPSF1 PRR29 PACS2 EPHB4 PLXNB3 HOXA7 TAOK2 CDH5 DYRK1B MAP4K2 PLD2 NARF NOS1AP FBXL19 SLC12A9 HOXB4 PLCG1 CLEC4GP1 ICAM2 GGA3 RHPN1 SLC25A29 NBEAL2
MDFI ZNF496 ZNF524 PLEKHG4 DIPK2B LIMD2 NISCH FAAP100 ZSCAN2 MAP3K3 VILL CCM2L CASKIN2 FAM174B THEM6 GNAI2 DEAF1 ADCY4 C17orf67 HOXA4 TRPV4 CRIP2 CDC42EP5 PLPP4 RASIP1
TSPAN11 ZFYVE19 TBC1D22A HOXD3 PROCR DOCK6 SHANK3 NOA1 ZNF74 ZSCAN16 ZNF581 ANKRD13B MEX3A MAML3 HOXB3 XRCC1 RAB15 SEMA3F FCGRT GNB3 MVB12B DLG4 BBC3 HPCAL1 HOXD8
NOS3 TRIM65 DCHS1 C1QTNF5 ROBO3 GDPD5 ZNF775 FNDC11 GRAP SGSM2 SEMA6B ADAM15 CADM4 HOXB6 NUDT14 TMEM94 SCARF1 PWWP2B ESAM FHOD1 TECPR1 HID1 RGS12 NEIL1 FGD5
TCF15 CBX2 DNAJC4 APLN BCR JAG2 B3GALT4 AC255361.1 MMRN2 PLEKHG5 DMTN HOXB8 FAM78A CCDC188 NHSL3 SSBP4 MTMR9LP HDAC7 HYI TCF3 ZFTA TM7SF2 NNAT BMF ARHGEF15
SH2D3C CRACD ATXN7L3 SYCE1L CABLES1 PNPLA6 NXN INKA1 GIMAP1 FOXO6 DIPK1B AP2A2 NYNRIN ZNF219 PPM1F ORAI2 MST1 LATS2 MAPK12 POLL TIE1 SAMD14 KIF26A CACNB3 UBTD1
CMIP NRG3 CCDC159 TMEM255B CARD10 HHEX CLDN3 DGKZ MARCKSL1 MINK1 TMEM79 PRICKLE4 CLDN15 CLEC14A CAVIN2 ERG FAM171A1 MFNG TOP3B IGF2BP1 PXN AK1 NYAP1 INPP5D DUSP8P5
ADAMTS7 ZNF467 MYLK2 MED24 FRAT2 RPH3AL GRAMD1A RGS19 LRP5 RNF208 TRIM47 SLC16A11 FAM167B BORCS6 TSPAN9 NFATC1 SH3RF3 VWF OSBP2 EFCC1 NRARP LDB1 GPAA1P2 EPOR RALGDS
TLE1 TSC2 ZNF282 MPST REPIN1 MYRIP CACFD1 AGAP3 WDR24 TXNRD2 ZNF512B SLC29A1 MATCAP1 TEPSIN TIPE1 EML3 HOXA5 HSD17B8 SAMD10 RP11-565P22.6 EEF2 ACVRL1 HOXA2 HIP1R CYTH2
SH3TC1 CTXN1 CHADL EFNA3 ETNK2 FOXK2 EBF4 FSCN1 ROM1 PPT2 PATZ1 FAM3D ZMYM3 NPDC1 ZMYND8 ANO8 RP11-162P23.2 NRP2 ZNF76 ZNF710 SLC16A13 PDGFB MVB12A CERS1 TMEM44

Transcription factor: HOXA6 (homeobox A6)
